Set: ES2
Species: Homo sapiens
Database: Harmonizome dataset CCLE Cell Line Gene CNV Profiles
Set type: cell line
Association: gene-cell line associations by copy number variation of gene across cell lines
Measurement: copy number variation by microarray

High copy number (297):
SORCS2, MAP3K4, AGPAT4, AGPAT4-IT1, DNAH12, LINC00955, ORM1, PGR, CRMP1, FAM238C, HGFAC, LRPAP1, DOK7, ADRA2C, OTOP1, FAM86EP, LOC100133461, PRKN, AFAP1, FAM76B, CEP57, MTMR2, FAM53A, SLBP, TMEM129,
TACC3, FGFR3, CNTN5, POLN, KIAA0232, CFAP300, NADSYN1, DHCR7, KRTAP5-7, KRTAP5-10, KRTAP5-8, KRTAP5-9, FLJ42102, KRTAP5-11, GRK4, HTT-AS, NOP14, NOP14-AS1, ADD1, SLC75A1, ARHGAP42, SH3BP2, FAT3, MARK2, RCOR2,
MSANTD1, HTT, RGS12, ABLIM2, MAML2, CHKA, AFAP1-AS1, PSAPL1, UVRAG, SPIN4, MIR4274, YAP1, MIR572, HS3ST1, ANGPTL5, CEP126, ARHGEF9, MMP13, MMP12, MMP3, MMP10, MMP1, WTAPP1, DHTKD1, SEC61A2,
COL4A6, ATG4A, LINC01278, DCUN1D5, MIR3664, DYNC2H1, MIR3920, TRPC6, ASPNAT, MMP8, SESN3, LETM1, SHANK2-AS1, NICOL1, NELFA, MIR943, SCARNA22, MMP27, MMP20, MMP7, SLC2A9, GNPDA2, GUF1, YIPF7, SHISA3,
MOXD2P, MIR4801, KLRC2, JRKL-AS1, NWD2, TMEM123, BIRC2, BIRC3, PDS5A, LOC401127, SMIM14, UGDH, UGDH-AS1, LIAS, RPL9, BEND4, NSD2, DCAF4L1, SLC30A9, TMEM33, TMEM156, FAM114A1, KLHL5, MIR574, WDR19,
KLB, RFC1, ATP8A1, LOC642929, DRD5, CCDC88B, PRDX5, TRMT112, RPS6KA4, MIR1237, UCHL1, LOC344967, TLR6, TLR1, TLR10, KLF3, KLF3-AS1, UBE2K, ROCK1P1, USP14, THOC1, KCTD8, ACER3, SHANK2, GPR137,
KCNK4, CATSPERZ, ESRRA, TRPT1, FERMT3, PRSS58, MIR4490, MIR4802, N4BP2, RHOH, CHRNA9, NSUN7, RBM47, COLEC12, RASGRP2, FLRT1, KRT16P2, TYMS, TYMSOS, CLUL1, BAD, PLCB3, PPP1R14B, FKBP2, SLC22A11,
SLC22A12, VEGFB, NUDT22, DNAJC4, STIP1, APBB2, TYR, YES1, NAALAD2, CHORDC1, TPCN2, NRXN2, FADD, ANO1, CTTN, SF1, PYGM, ENOSF1, MACROD1, NAA40, MIR548K, PPFIA1, GRM5, LOC283214, CETN1,
PLAAT3, MAP4K2, MEN1, FGF4, FGF3, LINC00602, LINC00473, RPS6KA2-IT1, MIR1913, TBXT, C6orf118, PDE10A, MAP6, MOGAT2, SERPINH1, COX8A, ZFTA, RYR2, SFT2D1, PRR18, MPC1, LOC100289495, MIR3939, RNASET2, AFDN-DT,
CDC42BPG, CEP43, CCR6, GDPD5, DACT2, IL18BP, RNF121, NUMA1, RTN3, SPINDOC, GPR31, LINC01558, MYEOV, LOC100129216, ATL3, DGAT2, SMOC2, MIR192, MIR194-2, SLC2A13, LTO1, FGF19, CCND1, DEFB108B, KIF21A,
TCP10L2, THBS2, LOC100133315, ARL2, OTUB1, REDIC1, ABCD2, FAM86C1P, GPHA2, PPP2R5B, EHD1, TTLL2, UNC93A, TCP10L3, LINC00242, C6orf120, PHF10, DYNLT2, LINC00574, SNX15, ARL2-SNX15, SAC3D1, ERMARD, WDR27, BATF2,
MAJIN, ATG2A, NAALADL1, TM7SF2, MRPL49, FAU, ZNHIT2, CDCA5, VPS51, ZFPL1, CATSPERH, CEP170, SYVN1, FRMD1, HGC6.3, POU2AF2, BEND3P3, ALG10B, SPDYC, CAPN1, AFDN, KIF25

Low copy number (199):
ZNF317, MIR363, CCDC160, MIR19B2, MIR106A, GPC4, MIR92A2, MIR18B, MIR20B, ZNF544, LINC00648, PTPN13, GPC3, SYT1, C6orf132, JRK, NCAPG, QRFPR, ARMCX3, ARMCX6, OR51B5, SRPX2, SYTL4, RAN, PXDNL,
NELL1, MIR548AN, SLC35E2B, MMP23B, EP400, PUS1, SFSWAP, MMP17, LOC100129620, STX2, MARCHF11, LINC01257, ULK1, ABCC4, LCORL, CXADRP3, MIR3156-2, MMP23A, ZNF449, SMIM10L2A, INTS6L, PEX14, POTEC, RAB33A, UTP14A,
ETDB, SMIM10L2B, CT45A6, ZNF75D, AGBL1, FZD10, FZD10-AS1, ZMAT4, TFDP3, USP26, OR13H1, RBMX2, BCORL1, SLC25A14, ZNF280C, AIFM1, ENOX2, GPR119, PHF6, MIR450B, CT55, LINC00629, PLAC1, MIR542, MIR503HG,
MIR450A1, SAGE1, RTL8C, MIR424, RTL8B, RTL8A, SMIM10, MIR450A2, MIR503, HPRT1, ZNF705G, COL4A1, LOC100190940, ZNF705B, SMARCA1, PIWIL1, HS6ST2-AS1, IGSF1, ARHGAP36, MOSPD1, PABIR2, PABIR3, ANKRD30B, RMST, RAP2C,
STK26, ELF4, MAPT, LINC00943, MBNL3, SLC15A4, SLC25A5, PGRMC1, SLC25A5-AS1, LONRF3, NKAPP1, NKAP, RNF113A, TMEM255A, UPF3B, ZBTB33, RPL39, SOWAHD, SNORA69, LINC00944, LOC440117, CDK11A, CDK11B, LOC644669, FRMD7,
CT45A5, RHOXF1, MIR766, ATP1B4, LAMP2, NDUFA1, STEEP1, UBE2A, SLC35E2A, ACTRT1, HS6ST2, HNRNPH2, TAF7L, ARMCX4, BTK, XKRX, RPL36A-HNRNPH2, GLA, TIMM8A, RPL36A, CSTF2, NOX1, AKAP14, SEPTIN6, NKRF,
PAG1, SH2D1A, MIR3612, LOC100128554, KIAA1210, FIRRE, TMEM35A, TRMT2B, CENPI, CUL4B, CT47A11, CT47A2, CT47A12, CT47A10, CT47A1, CT47B1, CT47A6, CT47A5, GLUD2, CT47A4, CT47A3, CT47A7, CT47A8, CT47A9, THOC2,
SLC25A43, LINC00507, MCTS1, C1GALT1C1, UGT2B11, DRP2, DCAF12L2, LOC100129520, KCTD21, KCTD14, ARL13A, LINC02393, INTS4, AAMDC, THRSP, NDUFC2, NDUFC2-KCTD14, ALG8, MOB2, UGT2A3, ZNF490, ROCK1, GRXCR1, HLCS
